Set: PMC3500769-srep00875-s3.xls-GATA3-Time 24 GATA3
Species: Homo sapiens
Database: Enrichr library Rummagene transcription factors
Study: PMC3500769
Set type: gene sets mined from supplementary tables of open-access papers
Resource: https://rummagene.com/

Genes (270):
ACP6, ADAM30, ADAR, ADCK1, AMPD1, AP1G1, AP4B1, AP4E1, APP, APPBP2, ARFGEF2, ARL4D, ARNT, ARPP19, ATOSA, ATP1A1, ATP8B4, BAZ1A, BCAS1, BCAS2, BCAS3, BCL2L1, BCL2L10, BCL2L15, BMP7,
BRIP1, BTBD7, CA4, CACNA1E, CALM1, CASQ2, CBLN4, CCDC34, CCM2L, CDC27, CDC50B, CDH13, CDH4, CDYL2, CGN, CHCT1, CHD1L, CHD6, CHEK2, CHIT1, CLTC, CRNN, CSDE1, CSRP1, CTCFL,
CTSS, CUL2, CYP24A1, DCLRE1B, DDAH1, DDX59, DEFB118, DEFB123, DENND2C, DGCR6, DGCR6L, DHX32, DHX40, DIO2, DLST, DMXL2, DNAJB13, DOK5, DPF3, DTWD1, DYNLRB2, EEIG2, ESD, EYA2, FAM20B,
FAM227B, FANK1, FBXO28, FBXO31, FCHSD2, FGF7, FLVCR2, FOXA1, FOXF1, FUT8, GABPB2, GDAP2, GDPD1, GJA5, GNAS, GPATCH2, GPHB5, GPHRA, GPHRB, HAO1, HDC, HEATR6, HFM1, HIPK1, HM13,
HMCN1, HRNR, HSBP1, HTR2A, HYDIN, IER5, INTS2, IQSEC3, ITPK1, JDP2, KCND3, KCNJ4, KCNT2, LCP1, LEO1, LRCH1, LRFN5, LRRC42, LRRC74A, LRRN2, MAB21L3, MAPK6, MBTPS1, MC3R, MED13,
MEFV, METTL9, MICAL2, MIMS2, MIPOL1, MTIF3, MYO5A, MYO5C, MYOM1, NAV1, NCOA3, NEGR1, NGF, NHLH2, NKX2-8, NLE1, NOTCH2, NPEPL1, NRAS, NRXN3, NTNG1, NUMB, OLFML3, ONECUT1, P2RY6,
PARD6B, PARN, PC, PCK1, PDE3A, PDE4DIP, PECAM1, PFDN4, PHTF1, PI4KB, PIK3C2B, PKP1, PLEKHG3, PMEPA1, POLD3, POLR3C, PPFIA1, PPM1D, PPM1E, PPP2R5E, PREX1, PRKCH, PRMT6, PSMB4, PTPN22,
PTPRT, RAB22A, RAD51B, RAD51C, RAE1, RALGAPA1, RBM38, REG4, RELT, REM1, RFWD3, RGL1, RIPOR3, RPS6KB1, RSBN1, RTEL1, S100A10, S100A11, SAMD11, SCG3, SEC16B, SEC22B, SERPINC1, SHCBP1L, SIKE1,
SIPA1L1, SKA2, SLC22A15, SLC25A21, SLC25A24, SLC25A44, SLC27A2, SLC8A3, SNX27, SPCS2, SPO11, SPPL2A, SPTLC2, STX16, STX6, SULF2, SYCP1, SYT6, TAFA2, TBK1, TBX2, TBX4, TCHHL1, TDRKH, TEX14,
TEX2, THEM4, TIPE3, TLK2, TMOD2, TMX1, TNFSF18, TNNT2, TOP1, TPX2, TRIM33, TRIM37, TRPM7, TSEN15, TSG101, TSHB, TSHZ2, TSPAN2, TTC6, TTC7B, TTLL5, TUBD1, UBE2T, USP14, USP32,
USP50, USP6, USP8, VAC14, VANGL1, VAPB, VAV3, VMP1, VPS45, WDR72, WDR74, WFDC2, WWOX, XKR7, XPR1, ZBP1, ZHX3, ZMYND8, ZNF217, ZNF880
